Organism: Homo sapiens
Source: KEA3, PhosphoNetworks.rawKSI library
Content: substrates found on protein microarrays (PhosphoNetworks)

Substrates (59):
- ABI2 (abl interactor 2)
- ATP2A2 (ATPase sarcoplasmic/endoplasmic reticulum Ca2+ transporting 2)
- AURKC (aurora kinase C)
- CAMKK1 (calcium/calmodulin dependent protein kinase kinase 1)
- CASS4 (Cas scaffold protein family member 4)
- CD99L2 (CD99 molecule like 2)
- CHGB (chromogranin B)
- COPS6 (COP9 signalosome subunit 6)
- COX11 (cytochrome c oxidase copper chaperone COX11)
- CRY1 (cryptochrome circadian regulator 1)
- CSRP3 (cysteine and glycine rich protein 3)
- CTTN (cortactin)
- DSE (dermatan sulfate epimerase)
- EIF4A2 (eukaryotic translation initiation factor 4A2)
- ERAL1 (Era like 12S mitochondrial rRNA chaperone 1)
- EXOSC7 (exosome component 7)
- FGFR2 (fibroblast growth factor receptor 2)
- FGR (FGR proto-oncogene, Src family tyrosine kinase)
- FOXN3 (forkhead box N3)
- GPBP1L1 (GC-rich promoter binding protein 1 like 1)
- HLCS (holocarboxylase synthetase)
- HMGN3 (high mobility group nucleosomal binding domain 3)
- KLHL25 (kelch like family member 25)
- MAGEA12 (MAGE family member A12)
- MAGEA2B (MAGE family member A2B)
- MAX (MYC associated transcriptional regulator X)
- MBNL3 (muscleblind like splicing regulator 3)
- MCM7 (minichromosome maintenance complex component 7)
- MDM4 (MDM4 regulator of p53)
- MIS18BP1 (MIS18 binding protein 1)
- MLX (MAX dimerization protein MLX)
- MT-CO1 (mitochondrially encoded cytochrome c oxidase I)
- MTA1 (metastasis associated 1)
- MYRF (myelin regulatory factor)
- NDUFB4 (NADH:ubiquinone oxidoreductase subunit B4)
- NEUROD1 (neuronal differentiation 1)
- NOC2L (NOC2 like nucleolar associated transcriptional repressor)
- NOL7 (nucleolar protein 7)
- NUP107 (nucleoporin 107)
- NUP133 (nucleoporin 133)
- OTUD7B (OTU deubiquitinase 7B)
- PDS5A (PDS5 cohesin associated factor A)
- PGM1 (phosphoglucomutase 1)
- PHKG2 (phosphorylase kinase catalytic subunit gamma 2)
- PINX1 (PIN2 (TERF1) interacting telomerase inhibitor 1)
- PPP2R1A (protein phosphatase 2 scaffold subunit Aalpha)
- PRKACA (protein kinase cAMP-activated catalytic subunit alpha)
- PTBP1 (polypyrimidine tract binding protein 1)
- PTCD1 (pentatricopeptide repeat domain 1)
- RAD51 (RAD51 recombinase)
- RAG2 (recombination activating 2)
- RXRA (retinoid X receptor alpha)
- SFMBT1 (Scm like with four mbt domains 1)
- SOX10 (SRY-box transcription factor 10)
- UHMK1 (U2AF homology motif kinase 1)
- WDR45B (WD repeat domain 45B)
- WWP1 (WW domain containing E3 ubiquitin protein ligase 1)
- XRCC1 (X-ray repair cross complementing 1)
- ZCCHC8 (zinc finger CCHC-type containing 8)

Kinase: CDK10 (cyclin dependent kinase 10)
